# Aortic Aneurysm

Organism: Homo sapiens
Source: Enrichr library GeDiPNet 2023
Set type: genes associated with a disease
Resource: http://gedipnet.bicnirrh.res.in/

Genes (96):
ACE2, ACTA2, ACTA2-AS1, ADAR, AGT, AGTR1, ALDH18A1, ANKRD44, ANKRD44-IT1, ARF1, ARFGEF2, ATP7A, BCR, C12orf57, CDKN2B-AS1, CHRNG, COL1A1, COL3A1, COL5A1, COL5A2, CRKL, DAB2IP, EFEMP2, ELN, ERG,
ERMARD, FBLN5, FBN1, FBN2, FLNA, FLNB, FOXE3, HGD, IFIH1, IL6R, LDLR, LOX, LRP1, MAP1B, MAPK1, MAT2A, MFAP5, MMP14, MMP2, MMP9, MT-CO1, MT-CO2, MT-CO3, MT-ND1, MT-ND4,
MT-ND5, MT-ND6, MT-TF, MT-TH, MT-TL1, MT-TQ, MT-TS1, MT-TS2, MT-TW, MYH11, MYH3, MYLK, MYLK-AS1, NCF1, NDE1, NEDD4L, NOD2, NSMCE2, PCIF1, PLOD1, PRKG1, PTEN, PTGS2, PTPN22, RIN2,
RNASEH2A, RNASEH2B, RNASEH2C, ROBO4, SAMHD1, SKI, SLC25A24, SLC30A8, SMAD3, SMAD6, SOD2, SRFBP1, STAMBPL1, TAB2, TGFB2, TGFB3, TGFBR1, TGFBR2, TMTC3, TREX1, VKORC1
